KYSE140
Homo sapiens, Harmonizome dataset CCLE Cell Line Gene Mutation Profiles

disease: carcinoma, squamous cell (Cell Line Ontology, CLO_0007128)

Set type: cell line
Association: gene-cell line associations by mutation of gene in cell line
Measurement: gene mutation by hybrid capture sequencing

Genes (143):
- DYRK1B (dual specificity tyrosine phosphorylation regulated kinase 1B)
- ALPK2 (alpha kinase 2)
- GATA2 (GATA binding protein 2)
- TNFRSF8 (TNF receptor superfamily member 8)
- NCAM1 (neural cell adhesion molecule 1)
- HNF1A (HNF1 homeobox A)
- SET (SET nuclear proto-oncogene)
- ALPK1 (alpha kinase 1)
- PIK3C2A (phosphatidylinositol-4-phosphate 3-kinase catalytic subunit type 2 alpha)
- HGF (hepatocyte growth factor)
- DFFB (DNA fragmentation factor subunit beta)
- MCL1 (MCL1 apoptosis regulator, BCL2 family member)
- SOS1 (SOS Ras/Rac guanine nucleotide exchange factor 1)
- FOXP1 (forkhead box P1)
- LRP1B (LDL receptor related protein 1B)
- CDK7 (cyclin dependent kinase 7)
- ALS2 (alsin Rho guanine nucleotide exchange factor ALS2)
- LMTK1 (lemur tail kinase 1)
- DAPK1 (death associated protein kinase 1)
- ROR2 (ROR family WNT receptor 2)
- MDM2 (MDM2 proto-oncogene)
- CDK11B (cyclin dependent kinase 11B)
- PGR (progesterone receptor)
- MECOM (MDS1 and EVI1 complex locus)
- EDN1 (endothelin 1)
- MYLK (myosin light chain kinase)
- MGA (MAX dimerization protein MGA)
- CEP43 (centrosomal protein 43)
- NPAP1 (nuclear pore associated protein 1)
- FN1 (fibronectin 1)
- BCL2A1 (BCL2 related protein A1)
- TCERG1L (transcription elongation regulator 1 like)
- CREB3L2 (cAMP responsive element binding protein 3 like 2)
- PRKCA (protein kinase C alpha)
- SEPTIN9 (septin 9)
- AKAP9 (A-kinase anchoring protein 9)
- ETV6 (ETS variant transcription factor 6)
- DBN1 (drebrin 1)
- GRIA3 (glutamate ionotropic receptor AMPA type subunit 3)
- PICALM (phosphatidylinositol binding clathrin assembly protein)
- TEC (tec protein tyrosine kinase)
- EPHA6 (EPH receptor A6)
- PRKG1 (protein kinase cGMP-dependent 1)
- POLG (DNA polymerase gamma, catalytic subunit)
- MAPK14 (mitogen-activated protein kinase 14)
- SMARCA4 (SWI/SNF related BAF chromatin remodeling complex subunit ATPase 4)
- NYNRIN (NYN domain and retroviral integrase containing)
- EPHA10 (EPH receptor A10)
- RHOA (ras homolog family member A)
- NFKBIA (NFKB inhibitor alpha)
- ITPR2 (inositol 1,4,5-trisphosphate receptor type 2)
- DIABLO (diablo IAP-binding mitochondrial protein)
- GLI3 (GLI family zinc finger 3)
- AKAP12 (A-kinase anchoring protein 12)
- CCNA2 (cyclin A2)
- TTN (titin)
- STK25 (serine/threonine kinase 25)
- AMZ2 (archaelysin family metallopeptidase 2)
- RPS6KA5 (ribosomal protein S6 kinase A5)
- EPHB1 (EPH receptor B1)
- MAP3K12 (mitogen-activated protein kinase kinase kinase 12)
- TNIK (TRAF2 and NCK interacting kinase)
- PTPRD (protein tyrosine phosphatase receptor type D)
- SLC14A1 (solute carrier family 14 member 1 (Kidd blood group))
- PAX3 (paired box 3)
- FER (FER tyrosine kinase)
- TRPM6 (transient receptor potential cation channel subfamily M member 6)
- LMNA (lamin A/C)
- FGFR3 (fibroblast growth factor receptor 3)
- PDK4 (pyruvate dehydrogenase kinase 4)
- DLC1 (DLC1 Rho GTPase activating protein)
- RBBP8 (RB binding protein 8, endonuclease)
- LRRC7 (leucine rich repeat containing 7)
- RECQL4 (RecQ like helicase 4)
- TRRAP (transformation/transcription domain associated protein)
- CSF1R (colony stimulating factor 1 receptor)
- GUCY2C (guanylate cyclase 2C)
- CACNB2 (calcium voltage-gated channel auxiliary subunit beta 2)
- KMT2C (lysine methyltransferase 2C)
- MAP2K1 (mitogen-activated protein kinase kinase 1)
- PAPPA (pappalysin 1)
- CTLA4 (cytotoxic T-lymphocyte associated protein 4)
- ROBO2 (roundabout guidance receptor 2)
- KAT6B (lysine acetyltransferase 6B)
- ADAM28 (ADAM metallopeptidase domain 28)
- MAP3K1 (mitogen-activated protein kinase kinase kinase 1)
- PDE4DIP (phosphodiesterase 4D interacting protein)
- RAPGEF2 (Rap guanine nucleotide exchange factor 2)
- KLK7 (kallikrein related peptidase 7)
- LETM2 (leucine zipper and EF-hand containing transmembrane protein 2)
- TP53 (tumor protein p53)
- RIMS2 (regulating synaptic membrane exocytosis 2)
- TIE1 (tyrosine kinase with immunoglobulin like and EGF like domains 1)
- HOXA11 (homeobox A11)
- CCNG1 (cyclin G1)
- DDR1 (discoidin domain receptor tyrosine kinase 1)
- FIP1L1 (factor interacting with PAPOLA and CPSF1)
- PDGFRA (platelet derived growth factor receptor alpha)
- RNASEL (ribonuclease L)
- CYP1B1 (cytochrome P450 family 1 subfamily B member 1)
- SPEN (spen family transcriptional repressor)
- PER1 (period circadian regulator 1)
- TTBK2 (tau tubulin kinase 2)
- HIF1A (hypoxia inducible factor 1 subunit alpha)
- PTPN1 (protein tyrosine phosphatase non-receptor type 1)
- BCAR1 (BCAR1 scaffold protein, Cas family member)
- EGF (epidermal growth factor)
- CLTCL1 (clathrin heavy chain like 1)
- PCDH15 (protocadherin related 15)
- KIT (KIT proto-oncogene, receptor tyrosine kinase)
- NPR1 (natriuretic peptide receptor 1)
- PPARGC1A (PPARG coactivator 1 alpha)
- ZNF423 (zinc finger protein 423)
- PIK3C2G (phosphatidylinositol-4-phosphate 3-kinase catalytic subunit type 2 gamma)
- TMEM123 (transmembrane protein 123)
- PRKDC (protein kinase, DNA-activated, catalytic subunit)
- TP63 (tumor protein p63)
- SOX2 (SRY-box transcription factor 2)
- WNK4 (WNK lysine deficient protein kinase 4)
- NR1H2 (nuclear receptor subfamily 1 group H member 2)
- VEGFC (vascular endothelial growth factor C)
- TRPS1 (transcriptional repressor GATA binding 1)
- ADGRG4 (adhesion G protein-coupled receptor G4)
- ARHGEF7 (Rho guanine nucleotide exchange factor 7)
- FLNB (filamin B)
- SLC29A1 (solute carrier family 29 member 1 (Augustine blood group))
- MAML3 (mastermind like transcriptional coactivator 3)
- MAP3K14 (mitogen-activated protein kinase kinase kinase 14)
- CUBN (cubilin)
- KAT6A (lysine acetyltransferase 6A)
- NEK3 (NIMA related kinase 3)
- CSMD3 (CUB and Sushi multiple domains 3)
- MCF2 (MCF.2 cell line derived transforming sequence)
- TSHR (thyroid stimulating hormone receptor)
- PALB2 (partner and localizer of BRCA2)
- TSC2 (TSC complex subunit 2)
- RBPJ (recombination signal binding protein for immunoglobulin kappa J region)
- ILK (integrin linked kinase)
- PKHD1 (PKHD1 ciliary IPT domain containing fibrocystin/polyductin)
- WDHD1 (WD repeat and HMG-box DNA binding protein 1)
- KSR1 (kinase suppressor of ras 1)
- AAK1 (AP2 associated kinase 1)
- KALRN (kalirin RhoGEF kinase)
